# myo-inositol:proton symporter activity

Organism: Mus musculus
Source: Gene Ontology annotations
Aspect: molecular function
Evidence codes: IBA biological aspect of ancestor; IEA electronic annotation; ISO sequence orthology; ISS sequence or structural similarity

Enables the transfer of a solute or solutes from one side of a membrane to the other according to the reaction: myo-inositol(out) + H+(out) = myo-inositol(in) + H+(in).

Genes annotated directly (1):
- Slc2a13 (solute carrier family 2 (facilitated glucose transporter), member 13): enables, ISS; IBA; IEA; ISO

Identifier: GO:0005366
Synonyms: myo-inositol:hydrogen symporter activity
Parent terms: is a myo-inositol transmembrane transporter activity; is a solute:proton symporter activity
